Compound: Aerosporin
Species: Homo sapiens
Database: DSigDB
Evidence: PubChem bioassay activity

Targets (4):
- BLM (BLM RecQ like helicase): Potency 7.9433 uM
- KMT2A (lysine methyltransferase 2A): Potency 7.0795 uM; Potency 10.0 uM
- MEN1 (menin 1): Potency 7.0795 uM; Potency 10.0 uM
- USP1 (ubiquitin specific peptidase 1): Potency 50.1187 uM
